Set: acyl-CoA metabolic process (GO:0006637)
Species: Danio rerio
Database: FishEnrichr library GO Biological Process GeneRIF Predicted zscore
Set type: genes predicted for the term from their co-expression with genes already linked to it

Genes (57):
ezra, apoa4b.1, vdac2, slc11a2, dio1, rtn4b, hsd17b4, gpx4a, ihha, cldn15lb, elovl2, gpx4b, smyd1a, igfbp1a, nme2b.1, cd36, pgk1, uqcrb, aldh7a1, maoa, rpl5a, fabp2, aldh1l1, gapdh, trim63a,
tm4sf5, slco1d1, cftr, nherf1a, mylpfa, slc34a2a, igfbp2a, fabp1b.1, fabp6, ak2, eif3ha, gamt, rpl22l1, park7, myo1b, gba2, tmod4, slc16a7, erbb3b, rpl22, cyp3a65, myo5b, sod1, pgrmc1, osr2,
cdo1, tm4sf4, ldb3a, p2rx4a, pllp, ush1c, asah2
